Gene list: glomerular crescent
Species: Mus musculus (genes given as human orthologs)
Database: Harmonizome dataset MPO Gene-Phenotype Associations
Description: formation of a crescent-shaped (semi-lunar) glomerular lesion corresponding to extracapillary proliferation of Bowman's capsular epithelium and acquiring a fibroblast-like spindled morphology, possibly stimulated by release of fibrinogen from a ruptured glomerular basement membrane; epithelial crescents occur in aggressive forms of glomerulonephritis, may be accompanied by collagen and fibrin deposition and/or monocyte and macrophage proliferation, may protrude into Bowman's space, and ultimately compress and destroy the glomerular tuft (Mammalian Phenotype Ontology, MP_0011506)
Link: http://www.informatics.jax.org/searches/Phat.cgi?id=MP:0011506
Set type: phenotype
Association: gene-phenotype associations from phenotyping studies of knockout mice
Measurement: association by various assays depending on phenotype

Genes (16):
TNFRSF13B WT1 CCR1 BCL2L11 FAS SERPINE1 COL4A3 FASLG CD151 KIT GAS6 NPHS2 CD1D C1QA HMOX1 NFE2L2
